Organism: Xenopus tropicalis
Source: Alliance of Genome Resources disease annotations
Evidence codes: IEA electronic annotation

Associated genes (4):
- gdnf (glial cell derived neurotrophic factor): marker via orthology, IEA based on Gdnf (Rno)
- snca (synuclein alpha): implicated via orthology, IEA based on SNCA (Hsa)
- kit (KIT proto-oncogene receptor tyrosine kinase): marker via orthology, IEA based on Kit (Rno)
- kitlg (KIT ligand): marker via orthology, IEA based on Kitlg (Rno)

Further genes annotated to more specific terms (2):
cask, med12

Disease: bowel dysfunction
Identifier: DOID:9779
Parent terms: is a intestinal disease
Child terms with annotated genes: Constipation (2)
